# nonassociative learning

Organism: Rattus norvegicus
Source: Gene Ontology annotations
Aspect: biological process
Evidence codes: IEA electronic annotation; ISO sequence orthology

A simple form of learning whereby the repeated presence of a stimulus leads to a change in the probability or strength of the response to that stimulus. There is no association of one type of stimulus with another, rather it is a generalized response to the environment.

Genes annotated directly (1):
- Mapk8ip2 (mitogen-activated protein kinase 8 interacting protein 2): involved in, IEA; ISO

Further genes annotated to more specific terms (12):
Atp1a3, Ckap5, Comt, Dgki, Drd1, Drd5, Epm2a, Grin2b, Htr2a, Htr2c, Kalrn, Shank1

Identifier: GO:0046958
Synonyms: unconditional response
Parent terms: is a learning
Child terms with annotated genes: habituation (8); sensitization (5)
